# gestational diabetes

Organism: Xenopus laevis
Source: Alliance of Genome Resources disease annotations
Evidence codes: IEA electronic annotation

A diabetes mellitus that manifests during pregnancy.

Associated genes (66):
- cdkal1.S (CDK5 regulatory subunit associated protein 1-like 1 S homeolog): implicated via orthology, IEA based on CDKAL1 (Hsa)
- gh1.S (growth hormone 1 S homeolog): marker via orthology, IEA based on GH1 (Hsa)
- cyp2r1.S (cytochrome P450 family 2 subfamily R member 1 S homeolog): marker via orthology, IEA based on CYP2R1 (Hsa)
- atp2b3.L (ATPase, Ca++ transporting, plasma membrane 3 L homeolog): marker via orthology, IEA based on ATP2B3 (Hsa)
- ggt1.L (gamma-glutamyltransferase 1 L homeolog): marker via orthology, IEA based on GGT1 (Hsa)
- calb1.L (calbindin 1 L homeolog): marker via orthology, IEA based on CALB1 (Hsa)
- gck.L (glucokinase (hexokinase 4) L homeolog): implicated via orthology, IEA based on GCK (Hsa)
- ins.L (insulin L homeolog): marker via orthology, IEA based on INS (Hsa)
- hnf1a.L (HNF1 homeobox A L homeolog): implicated via orthology, IEA based on HNF1A (Hsa)
- dcn.S (decorin S homeolog): marker via orthology, IEA based on DCN (Hsa)
- cyp27b1.S (cytochrome P450 family 27 subfamily B member 1 S homeolog): marker via orthology, IEA based on CYP27B1 (Hsa)
- vdr.L (vitamin D receptor L homeolog): marker via orthology, IEA based on VDR (Hsa)
- vdr.S (vitamin D receptor S homeolog): marker via orthology, IEA based on VDR (Hsa)
- inhba.L (inhibin subunit beta A L homeolog): marker via orthology, IEA based on INHBA (Hsa)
- rbp4.L (retinol binding protein 4 L homeolog): marker via orthology, IEA based on RBP4 (Hsa)
- cyp24a1.L (cytochrome P450 family 24 subfamily A member 1 L homeolog): marker via orthology, IEA based on CYP24A1 (Hsa)
- ryr1.L (ryanodine receptor 1 (skeletal) L homeolog): marker via orthology, IEA based on RYR1 (Hsa)
- il6.L (interleukin 6 L homeolog): implicated via orthology, IEA based on IL6 (Hsa)
- dcn.L (decorin L homeolog): marker via orthology, IEA based on DCN (Hsa)
- calb1.S (calbindin 1 S homeolog): marker via orthology, IEA based on CALB1 (Hsa)
- insr.L (insulin receptor L homeolog): implicated via orthology, IEA based on INSR (Hsa)
- itpr2.L (inositol 1,4,5-trisphosphate receptor, type 2 L homeolog): marker via orthology, IEA based on ITPR2 (Hsa)
- hnf4a.S (hepatocyte nuclear factor 4 alpha S homeolog): implicated via orthology, IEA based on HNF4A (Hsa)
- tcf7l2.S (transcription factor 7 like 2 S homeolog): implicated via orthology, IEA based on TCF7L2 (Hsa)
- ogg1.L (8-oxoguanine DNA glycosylase L homeolog): marker via orthology, IEA based on OGG1 (Hsa)
- ryr1.S (ryanodine receptor 1 (skeletal) S homeolog): marker via orthology, IEA based on RYR1 (Hsa)
- ins.S (insulin S homeolog): marker via orthology, IEA based on INS (Hsa)
- hnf1a.S (HNF1 homeobox A S homeolog): implicated via orthology, IEA based on HNF1A (Hsa)
- plat.L (plasminogen activator, tissue L homeolog): marker via orthology, IEA based on PLAT (Hsa)
- atp2b1.S (ATPase, Ca++ transporting, plasma membrane 1 S homeolog): marker via orthology, IEA based on ATP2B1 (Hsa)
- il6.S (interleukin 6 S homeolog): implicated via orthology, IEA based on IL6 (Hsa)
- srrm1.L (serine and arginine repetitive matrix 1 L homeolog): marker via orthology, IEA based on SRRM1 (Hsa)
- gck.S (glucokinase (hexokinase 4) S homeolog): implicated via orthology, IEA based on GCK (Hsa)
- trpv6.L (transient receptor potential cation channel, subfamily V, member 6 L homeolog): marker via orthology, IEA based on TRPV6 (Hsa)
- igf1.S (insulin like growth factor 1 S homeolog): marker via orthology, IEA based on IGF1 (Hsa)
- itpr1.L (inositol 1,4,5-trisphosphate receptor type 1 L homeolog): marker via orthology, IEA based on ITPR1 (Hsa)
- il10.S (interleukin 10 S homeolog): marker via orthology, IEA based on IL10 (Hsa)
- lep.S (leptin S homeolog): marker via orthology, IEA based on LEP (Hsa)
- atp2b3.S (ATPase, Ca++ transporting, plasma membrane 3 S homeolog): marker via orthology, IEA based on ATP2B3 (Hsa)
- tcf7l2.L (transcription factor 7 like 2 L homeolog): implicated via orthology, IEA based on TCF7L2 (Hsa)
- cyp24a1.S (cytochrome P450 family 24 subfamily A member 1 S homeolog): marker via orthology, IEA based on CYP24A1 (Hsa)
- lep.L (leptin L homeolog): marker via orthology, IEA based on LEP (Hsa)
- uts2.L (urotensin 2 L homeolog): implicated via orthology, IEA based on UTS2 (Hsa)
- ryr3.L (ryanodine receptor 3 L homeolog): marker via orthology, IEA based on RYR3 (Hsa)
- igf1.L (insulin like growth factor 1 L homeolog): marker via orthology, IEA based on IGF1 (Hsa)
- gh1.L (growth hormone 1 L homeolog): marker via orthology, IEA based on GH1 (Hsa)
- cyp27b1.L (cytochrome P450 family 27 subfamily B member 1 L homeolog): marker via orthology, IEA based on CYP27B1 (Hsa)
- trpv5.L (transient receptor potential cation channel, subfamily V, member 5 L homeolog): marker via orthology, IEA based on TRPV5 (Hsa)
- srrm1.S (serine and arginine repetitive matrix 1 S homeolog): marker via orthology, IEA based on SRRM1 (Hsa)
- insr.S (insulin receptor S homeolog): implicated via orthology, IEA based on INSR (Hsa)
- gad2.L (glutamate decarboxylase 2 L homeolog): implicated via orthology, IEA based on GAD2 (Hsa)
- adipoq.L (adiponectin, C1Q and collagen domain containing L homeolog): marker via orthology, IEA based on ADIPOQ (Hsa)
- ggt1.S (gamma-glutamyltransferase 1 S homeolog): marker via orthology, IEA based on GGT1 (Hsa)
- rbp4.S (retinol binding protein 4 S homeolog): marker via orthology, IEA based on RBP4 (Hsa)
- angptl6.S (angiopoietin like 6 S homeolog): marker via orthology, IEA based on ANGPTL6 (Hsa)
- hnf4a.L (hepatocyte nuclear factor 4 alpha L homeolog): implicated via orthology, IEA based on HNF4A (Hsa)
- itpr1.S (inositol 1,4,5-trisphosphate receptor type 1 S homeolog): marker via orthology, IEA based on ITPR1 (Hsa)
- inhba.S (inhibin subunit beta A S homeolog): marker via orthology, IEA based on INHBA (Hsa)
- atp2b1.L (ATPase, Ca++ transporting, plasma membrane 1 L homeolog): marker via orthology, IEA based on ATP2B1 (Hsa)
- angptl6.L (angiopoietin like 6 L homeolog): marker via orthology, IEA based on ANGPTL6 (Hsa)
- ryr3.S (ryanodine receptor 3 S homeolog): marker via orthology, IEA based on RYR3 (Hsa)
- ahsg.L (alpha-2-HS-glycoprotein L homeolog): marker via orthology, IEA based on AHSG (Hsa)
- il10.L (interleukin 10 L homeolog): marker via orthology, IEA based on IL10 (Hsa)
- cyp2r1.L (cytochrome P450 family 2 subfamily R member 1 L homeolog): marker via orthology, IEA based on CYP2R1 (Hsa)
- adipoq.S (adiponectin, C1Q and collagen domain containing S homeolog): marker via orthology, IEA based on ADIPOQ (Hsa)
- uts2.S (urotensin 2 S homeolog): implicated via orthology, IEA based on UTS2 (Hsa)

Further genes annotated to more specific terms (2):
- dis3l2.L (DIS3 like 3'-5' exoribonuclease 2 L homeolog)
- dis3l2.S (DIS3 like 3'-5' exoribonuclease 2 S homeolog)

Identifier: DOID:11714
Synonyms: GDM; gestational diabetes mellitus; maternal gestational diabetes mellitus; Pregnancy-Induced Diabetes
Parent terms: is a Pregnancy Complications; is a diabetes mellitus
Child terms with annotated genes: Fetal Macrosomia (2)
